Ribosome
Homo sapiens, Harmonizome dataset COMPARTMENTS Curated Protein Localization Evidence Scores 2025

An intracellular organelle, about 200 A in diameter, consisting of RNA and protein. It is the site of protein biosynthesis resulting from translation of messenger RNA (mRNA). It consists of two subunits, one large and one small, each containing only protein and RNA. Both the ribosome and its subunits are characterized by their sedimentation coefficients, expressed in Svedberg units (symbol: S). Hence, the prokaryotic ribosome (70S) comprises a large (50S) subunit and a small (30S) subunit, while the eukaryotic ribosome (80S) comprises a large (60S) subunit and a small (40S) subunit. Two sites on the ribosomal large subunit are involved in translation, namely the aminoacyl site (A site) and peptidyl site (P site). Ribosomes from prokaryotes, eukaryotes, mitochondria, and chloroplasts have characteristically distinct ribosomal proteins. (Gene Ontology, GO_0005840)

Link: http://amigo.geneontology.org/amigo/term/GO:0005840
Set type: cellular component
Association: protein-cellular component associations by integrating evidence from manual literature curation
Measurement: association by literature curation

Genes (203):
MTG2 RPL17-C18orf32 MTERF4 RPL27A APEX1 MRPL54 MRPL55 MRPL50 MRPL51 MRPL53 RPS15A MRPL41 MRPL45 RPL41 RPL36A RPS13 RPS12 RPS11 RPL23A RPL30 MTG1 SF1 RPL35A RPL37 RPL31
MRPL24 MRPL21 MRPL20 MRPL23 RPS3A MRPL52 RPL38 RPL39 RPL36 RPL34 RPL35 RPL32 RPS10 RPS17 MRPS30 MRPS33 RPS4X RPS6 RPS3 RPS2 RPS9 RPS8 RPSA RPL29 RPL28
RPL27 RPL21 RPL23 RPL22 RPL10A RPL10L RSL24D1 MRPL38 RPS15 RPS14 RPS19 MRPL4 MRPL3 MRPL9 RPL14 RPL11 RPL18 RPL19 MRPL36 MRPL37 MRPL34 MRPL35 MRPL32 MRPL33 MRPL30
MRPL58 DNAJC21 MRPS16 MRPL16 MRPL15 MRPS18A MRPL14 MRPS18B MRPL12 MRPS18C RPS20 MRPL11 NSUN4 MRPL39 MRPL10 RPL7 RPL5 MRPS15 RPS27 MRPS14 RPL37A MRPL19 MRPL18 MRPS11 MRPL17
MRPS10 RPL8 RPL6 RPL4 MRPL43 MRPL42 MRPS21 MRPS6 MRPL44 MRPL49 MRPL48 MRPS27 RPL18A MRPS22 RPL3 MRPS17 MRPS2 MRPL47 MRPS5 MPV17L2 MRPL46 RPS26 GCN1 MRPS31 RPL7A
RPL15 RPS7 ZNF598 RPS24 RACK1 RPS18 RPS25 DLGAP3 LTN1 RPS27A MRPS9 DHX29 NEMF RRBP1 NR0B1 RNF25 CALR RPL39L EEF1A1 RPL26 FAU MRPL1 RPS16 PELO RPL3L
HBS1L APOD NUFIP2 MRPS23 MRPL40 ASCC3 CHCHD1 SRP68 AURKAIP1 PTCD3 NCK1 GADD45GIP1 MRPS24 ETF1 MRPS25 USP32 RPLP2 RPLP1 EIF2AK2 OAS1 GSPT1 SERP1 RNF14 EIF2AK4 RNF10
PSMA6 RPS29 RPL9 RPS28 ASCC2 MRPL57 RPS21 RPLP0 ABCE1 RPL36AL MRPS34 RPS23 MRPS26 RPL7L1 MRPS7 RPL13A NSUN3 RPS4Y1 MRPS35 EIF2A RPS4Y2 RPL26L1 RPS27L MRPL13 UBA52
EIF4G1 RPS5 RPL12
